Organism: Homo sapiens
Source: Harmonizome dataset GO Cellular Component Annotations 2015
Set type: cellular component

Genes (182):
AMFR, ANAPC1, ANAPC10, ANAPC11, ANAPC13, ANAPC15, ANAPC16, ANAPC2, ANAPC4, ANAPC5, ANAPC7, ARIH1, ASB2, ASB4, ATG3, BABAM2, BARD1, BRAP, BRCA1, BRCC3, BTRC, BUB1B, CACUL1, CAND1, CBLL1,
CBX2, CBX4, CBX7, CBX8, CCNF, CDC16, CDC20, CDC23, CDC26, CDC27, CDKN1B, COMMD1, CRBN, CUL1, CUL2, CUL3, CUL4A, CUL4B, CUL5, CUL7, CUL9, DCAF10, DCAF11, DCAF12, DCAF13,
DCAF16, DCAF17, DCAF4, DCAF5, DCAF6, DCAF7, DCAF8, DCUN1D1, DDB1, DDB2, DERL1, DNAJA1, DTL, DYRK2, ELOB, ELOC, ENC1, ERCC8, FBXL12, FBXL15, FBXL19, FBXL2, FBXL21P, FBXL3, FBXL4,
FBXL5, FBXL7, FBXO10, FBXO11, FBXO15, FBXO17, FBXO2, FBXO21, FBXO24, FBXO25, FBXO27, FBXO31, FBXO4, FBXO44, FBXO6, FBXO7, FBXO8, FBXO9, FBXW11, FBXW4, FBXW5, FBXW7, FBXW8, FZR1, GAN,
GLMN, GPR37, HSPA8, IKBKG, KCTD10, KCTD13, KEAP1, KLHL12, KLHL13, KLHL2, KLHL20, KLHL21, KLHL22, KLHL25, KLHL3, KLHL41, KLHL42, KLHL7, KLHL8, KLHL9, LMO7, MAD2L2, MIB2, NEDD4, NEURL2,
OS9, OTULIN, PCGF2, PCGF6, PHC1, PHC2, PHC3, PRKN, RBCK1, RBX1, RCHY1, RING1, RNF11, RNF144B, RNF168, RNF2, RNF20, RNF31, RNF40, RNF7, RNF8, SHARPIN, SKP1, SKP2, SMURF2,
SPOP, SPOPL, STUB1, SUGT1, SVIP, TNFAIP1, TOPORS, TRAF2, TRAF7, TRIM21, TRPC4AP, TSPAN17, UBE2A, UBE2B, UBE2C, UBE2D1, UBE2D2, UBE2E1, UBE2L3, UBE2N, UBE2S, UBE2U, UBE4A, UBE4B, UBR1,
UBR2, USP33, USP47, VCP, WWP1, WWP2, ZER1

Gene set: ubiquitin ligase complex
A protein complex that includes a ubiquitin-protein ligase and other proteins that may confer substrate specificity on the complex. (Gene Ontology, GO_0000151)
Link: http://amigo.geneontology.org/amigo/term/GO:0000151
